GO term: Golgi apparatus N-glycan mannose trimming
Species: Homo sapiens
Database: Gene Ontology annotations
Description: The trimming, in the Golgi apparatus, of the protein newly attached high-mannose-type N-glycans by mannosidases to produce paucimannose-type N-glycans.
Identifier: GO:1904381
Synonyms: Golgi apparatus mannose trimming; mannose trimming in Golgi apparatus; protein alpha-1,2-demannosylation in Golgi apparatus; protein alpha-1,2-demannosylation in Golgi complex
Parent terms: is a N-glycan processing
Aspect: biological process
Evidence codes: IEA electronic annotation; TAS traceable author statement

Genes annotated directly (3):
- MAN1A1 (mannosidase alpha class 1A member 1): involved in, TAS; IEA
- MAN1A2 (mannosidase alpha class 1A member 2): involved in, TAS; IEA
- MAN1C1 (mannosidase alpha class 1C member 1): involved in, TAS
